# naca2

Organism: Homo sapiens
Source: Harmonizome dataset GeneRIF Biological Term Annotations
Set type: biological term
Association: gene-biological term associations from literature-supported statements describing functions of genes
Measurement: association by literature curation

nascent polypeptide-associated complex alpha subunit 2.  (NCBI Entrez Gene Database, 342538)

Genes (9):
KCNJ5, SLC8A3, TGFB1, YWHAE, SLC8B1, SLC24A3, ATP2A2, SLC8A1, SLC8A2
